# NOTO (notochord homeobox)

Organism: Homo sapiens
Source: DoRothEA, low-confidence levels D and E
Confidence scale: A (highest, curated) to E (lowest, predicted from motifs or co-expression)

Confidence E, positive mode of regulation (360):
ABCB1, ABI1, ABRA, ABTB3, ACAD8, ADAM2, ADPGK, AGAP2, AHCYL2, AIMP1, ALKBH5, ANKS4B, ANKUB1, APBA2, APBB1IP, APEX2, APTX, ARHGAP18, ARRDC3, ART4, ASIC4, ATF3, ATP6AP1L, B3GALNT1, BAHCC1,
BEND6, BLCAP, BLID, BRD3, BRIP1, BTN3A2, BZW1, CAPN7, CAPRIN2, CCDC180, CCNB3, CCPG1, CD226, CDK19, CENPH, CEP112, CER1, CFAP144, CFAP47, CFAP91, CHD2, CHMP6, CHSY1, CKMT1A, CKMT1B,
CLCN5, CLSTN3, COA1, COIL, COLGALT2, CPNE4, CRACDL, CRISP2, CS, CSNK1A1, CSNK2A3, CYBC1, CYFIP2, CYP2B6, CYP2C19, CYP4Z1, DAAM2, DDX11, DDX42, DEFB103B, DENND3, DHRS7, DHRS9, DNAH2, DOCK2,
DOCK4, DUSP12, EGFLAM, EIF2AK4, EIF3F, EIF3H, EIF4G3, ELMO1, ELP1, ENPP1, EPS8, ERC2, ERICH3, ERVW-1, EXOC5, FAM169A, FAM177B, FAM217A, FBXO30, FBXO45, FLT1, FMN2, FOXP1, FRG2, FRG2B,
FRMD7, FYN, GALNT16, GAS2L3, GAS7, GASK1A, GATAD2B, GC, GDF2, GHR, GNAS, GNG8, GOLGA4, GOLM1, GPR137, GPR151, GPRC5C, GREB1, GRIA2, GUCY2D, H2BC5, H4C16, HCRT, HEG1, HIGD2A,
HIPK1, HMGCS1, HSPB3, IFIH1, IL19, IMPG2, IPCEF1, IQSEC1, KCNAB1, KCNT2, KCTD15, KGD4, KIF20B, KLHL14, KLHL20, KLHL31, KLRB1, KNSTRN, KPNA2, KRABD5, KRT37, KRT74, KRT80, KRTAP10-8, KRTAP15-1,
KRTAP22-1, KRTAP3-3, LAIR1, LAIR2, LIX1, LOXL1, LRRC74A, LYPD5, MACROD2, MAEL, MAK, MAP1LC3A, MAPK10, MED19, MEPE, MGAM, MGST1, MITF, MLXIP, MMS19, MON2, MRAP2, MRGBP, MROH7, MRPS33,
MS4A14, MTFR1, MTHFD2L, MTMR7, MYB, MYOCD, MYOM3, NAT2, NATD1, NBL1, NCCRP1, NDNF, NDUFAF7, NEURL3, NFASC, NFAT5, NHSL3, NLRP13, NPAS4, NRBP1, NTM, NTRK2, OAZ3, OGDH, OPA3,
OPRM1, OR10X1, OR2J3, OR2W1, OR5M9, OR8D4, OR8I2, OSBPL7, OTX2, PAM, PCDH11X, PCDH18, PCDHB6, PCM1, PCP2, PDZD2, PELP1, PFKFB1, PHF12, PHIP, PHTF1, PICALM, PIN4, PITX1, PKD1L1,
PKHD1, PKIB, PLA2G2E, PLAGL1, POU2F1, POU5F1B, PPEF1, PPIP5K1, PPP1R1B, PPP4R3B, PRICKLE1, PRKAR1A, PRODH, PRSS56, PRTG, PSMG4, PTCD3, PTDSS1, PTPN12, PTPRR, QTRT2, RAB27A, RABGAP1L, RAE1, RAET1E,
RCAN1, RDH13, RECK, REM2, RGMA, RGS9, RIN2, RIPPLY1, RLN2, RNF149, RNF20, RNF43, ROBO2, RPS25, RSF1, RXYLT1, SALL4, SASH1, SCAF4, SCN11A, SCN1A, SCO1, SERPINA6, SERPINB9, SERPINI2,
SGK1, SGK2, SGSH, SH3KBP1, SI, SIAH1, SIAH3, SLC15A5, SLC1A6, SLC22A1, SLC35A1, SLC46A3, SLC6A5, SLC7A13, SLC7A8, SLITRK5, SLU7, SMCHD1, SMIM20, SMR3A, SMR3B, SNAI3, SOX6, SPAG6, SPMIP8,
SRM, SRSF5, SSR2, STAG3, STARD13, STK25, SUN5, TAF9, TAGLN3, TAS2R14, TAS2R7, TAS2R8, TEX38, TEX56P, THAP7, THPO, THTPA, THYN1, TIPRL, TLE4, TMED5, TMEM126A, TMEM252, TMEM263, TMEM268,
TMOD3, TRA2A, TRAPPC6B, TRIM51, TRIM64, TRIM64B, TRIQK, TXK, UBA3, UBAC2, UBE2D3, UBR4, URGCP, USP11, USP3, USP40, VCF1, VEZT, VSIG8, VTCN1, WFDC10B, WFDC2, WIPF2, YME1L1, ZFHX3,
ZFP1, ZFP64, ZMPSTE24, ZNF254, ZNF267, ZNF652, ZNF672, ZNF691, ZNF853, ZRANB1
